Disease: neuroblastoma
Species: Rattus norvegicus
Database: Rat Genome Database disease ontology annotations
Description: An autonomic nervous system neoplasm that derives from immature nerve cells.
Identifier: DOID:769
Synonyms: neuroblastomas
Parent terms: is a autonomic nervous system neoplasm; is a Primitive Peripheral Neuroectodermal Tumors; is a Neuroblastic Tumor
Child terms with annotated genes: central nervous system neuroblastoma (2); olfactory neuroblastoma (1); ganglioneuroblastoma (3); Neuroblastoma 2 (1); Megalencephaly-Polydactyly Syndrome (1); Neuroblastoma 3 (1)
Evidence codes: IMP mutant phenotype; ISO sequence orthology; ISS sequence or structural similarity

Genes annotated directly (89):
- Scnn1a (sodium channel epithelial 1 subunit alpha): disease progression, ISO PMID:21314941
- Ntrk2 (neurotrophic receptor tyrosine kinase 2): ISO from ClinVar; ISO from CTD PMID:16051641
- Aurka (aurora kinase A): ISO from CTD PMID:22588779
- Dbh (dopamine beta-hydroxylase): ISO from CTD PMID:25174395
- Tnf (tumor necrosis factor): ISO from CTD PMID:34626302
- Abcb1a (ATP binding cassette subfamily B member 1A): ISO from CTD PMID:8761367
- Bard1 (BRCA1 associated RING domain 1): ISO from CTD PMID:19412175
- Birc3 (baculoviral IAP repeat-containing 3): ISO from CTD PMID:34626302
- Nkain2 (sodium/potassium transporting ATPase interacting 2): severity, ISO PMID:24205241
- Smarca4 (SWI/SNF related BAF chromatin remodeling complex subunit ATPase 4): ISO from ClinVar PMID:25741868
- Mycn (MYCN proto-oncogene, bHLH transcription factor): ISO from CTD PMID:16051641
- Pink1 (PTEN induced kinase 1): ISO from CTD PMID:23334666
- Rassf5 (Ras association domain family member 5): ISO from CTD PMID:18452173
- Atrx (ATRX, chromatin remodeler): ISO from ClinVar PMID:22416102; ISO from CTD PMID:23334666
- Mtfp1 (mitochondrial fission process 1): severity, ISO PMID:27765905
- Birc2 (baculoviral IAP repeat-containing 2): ISO from CTD PMID:34626302
- Ptch1 (patched 1): ISO from ClinVar PMID:25741868
- Pik3r1 (phosphoinositide-3-kinase regulatory subunit 1): ISO from ClinVar PMID:16822308
- Tert (telomerase reverse transcriptase): ISO from ClinVar PMID:23348503; ISO from CTD PMID:26523776
- Phox2b (paired-like homeobox 2b): ISO from ClinVar PMID:15516980; ISO from CTD PMID:25174395 | exacerbates, ISO PMID:26840262
- Esr1 (estrogen receptor 1): ISO from CTD PMID:27366082
- Met (MET proto-oncogene, receptor tyrosine kinase): ISO from ClinVar; ISO from CTD PMID:16051641
- Kras (KRAS proto-oncogene, GTPase): ISO from ClinVar PMID:15696205; ISO from CTD PMID:26121086
- Men1 (menin 1): ISO from ClinVar PMID:25741868
- Nnat (neuronatin): ISO from CTD PMID:17762496
- Yap1 (Yes1 associated transcriptional regulator): ISO from CTD PMID:26121086
- Hgf (hepatocyte growth factor): ISO from CTD PMID:16051641
- Lin28b (lin-28 RNA binding posttranscriptional regulator B): ISO from CTD PMID:22941191; ISS from MouseDO
- Chaf1a (chromatin assembly factor 1 subunit A): ISO PMID:24335960 | disease progression, ISO PMID:24335960
- Lmo1 (LIM domain only 1): ISO from ClinVar PMID:26560027
- Max (MYC associated transcriptional regulator X): ISO from ClinVar PMID:11031250
- Sema3b (semaphorin 3B): ISO from CTD PMID:17452250
- Hand2 (heart and neural crest derivatives expressed 2): ISO from CTD PMID:30127528
- mt-Co2 (cytochrome c oxidase II, mitochondrial): ISO from CTD PMID:15492235
- Ifnb1 (interferon beta 1): ISO from CTD PMID:16115947
- Cd44 (CD44 molecule): ISO from CTD PMID:34626302
- Mipep (mitochondrial intermediate peptidase): ISO from ClinVar PMID:25741868
- Zfx (zinc finger protein X-linked): ISO from ClinVar PMID:25741868
- Ptpn11 (protein tyrosine phosphatase, non-receptor type 11): ISO from CTD PMID:23334666
- Isl1 (ISL LIM homeobox 1): ISO from CTD PMID:30127528
- Dock8 (dedicator of cytokinesis 8): ISO from CTD PMID:26121086
- Dicer1 (dicer 1 ribonuclease III): ISO from ClinVar PMID:22367537
- Fgfr1 (Fibroblast growth factor receptor 1): ISO from ClinVar PMID:27993330
- Hace1 (HECT domain and ankyrin repeat containing, E3 ubiquitin protein ligase 1): ISO from CTD PMID:22941191
- Pik3ca (phosphatidylinositol-4,5-bisphosphate 3-kinase, catalytic subunit alpha): ISO from ClinVar PMID:15016963
- Th (tyrosine hydroxylase): ISO from CTD PMID:25174395
- Ptpn14 (protein tyrosine phosphatase, non-receptor type 14): ISO from CTD PMID:26121086
- Chd6 (chromodomain helicase DNA binding protein 6): ISO from CTD PMID:18577749
- Alox5ap (arachidonate 5-lipoxygenase activating protein): ISO PMID:18591367
- Hras (HRas proto-oncogene, GTPase): ISO from CTD PMID:15814359
- Tbx2 (T-box transcription factor 2): ISO from CTD PMID:30127528
- Gata3 (GATA binding protein 3): ISO from CTD PMID:30127528
- Bche (butyrylcholinesterase): ISO from CTD PMID:2317787
- Myb (MYB proto-oncogene, transcription factor): ISO from CTD PMID:34626302
- Tp53 (tumor protein p53): ISO from CTD PMID:15814359
- Chd5 (chromodomain helicase DNA binding protein 5): ISO from CTD PMID:26121086
- Crebbp (CREB binding lysine acetyltransferase): ISO from ClinVar PMID:23334666
- Nodal (nodal growth differentiation factor): ISO PMID:30985990
- Ntrk1 (neurotrophic receptor tyrosine kinase 1): ISO from CTD PMID:16989911 | disease progression, ISO PMID:8433391
- Nsd1 (nuclear receptor binding SET domain protein 1): severity, ISO PMID:20018718
- Kif1b (kinesin family member 1B): ISO from CTD; ISO from OMIM; ISO from ClinVar PMID:17576681
- Nme1 (NME/NM23 nucleoside diphosphate kinase 1): ISO PMID:8047138
- Arid1b (AT-rich interaction domain 1B): ISO from CTD PMID:23202128; ISO PMID:23202128
- Mmp9 (matrix metallopeptidase 9): ISO from CTD PMID:34626302
- Pramex1 (PRAME like, X-linked 1): severity, ISO PMID:15240516
- Igf1r (insulin-like growth factor 1 receptor): ISO PMID:17121898
- Il1b (interleukin 1 beta): ISO from CTD PMID:34626302
- Cdkn2a (cyclin-dependent kinase inhibitor 2A): ISO from CTD PMID:15814359 | treatment, ISO PMID:24714808
- Braf (B-Raf proto-oncogene, serine/threonine kinase): ISO from ClinVar PMID:12068308
- Rassf1 (Ras association domain family member 1): ISO PMID:12222680; ISO PMID:17325427
- Rela (RELA proto-oncogene, NF-kB subunit): ISO from CTD PMID:34626302
- Igf2bp1 (insulin-like growth factor 2 mRNA binding protein 1): ISO from CTD PMID:37246217
- Il18 (interleukin 18): susceptibility, ISO PMID:16428511
- Myc (MYC proto-oncogene, bHLH transcription factor): ISO from CTD PMID:34626302
- Chek2 (checkpoint kinase 2): ISO from CTD PMID:23334666
- Gnas (GNAS complex locus): ISO from CTD PMID:20862257
- Alk (ALK receptor tyrosine kinase): ISO from ClinVar PMID:18923523; ISO from CTD PMID:20576349
- Ddx3x (DEAD-box helicase 3, X-linked): ISO from ClinVar PMID:21779027
- Snrpe (small nuclear ribonucleoprotein polypeptide E): severity, ISO PMID:17075126
- Cd55 (CD55 molecule (Cromer blood group)): IMP PMID:10850450
- Pak4 (p21 (RAC1) activated kinase 4): ISO from CTD PMID:29048629
- Tnfsf10 (TNF superfamily member 10): ISO from CTD PMID:16820965
- Tsc1 (TSC complex subunit 1): ISO from ClinVar PMID:25741868
- Psmd14 (proteasome 26S subunit, non-ATPase 14): ISO from CTD PMID:30871063
- Fgfr3 (fibroblast growth factor receptor 3): ISO from ClinVar PMID:28492532
- Nras (NRAS proto-oncogene, GTPase): ISO from ClinVar PMID:10821536; ISO from CTD PMID:23334666
- Nt5e (5' nucleotidase, ecto): ISO from CTD PMID:34773529
- Pecam1 (platelet and endothelial cell adhesion molecule 1): ISO PMID:22174364
- Arid1a (AT-rich interaction domain 1A): ISO from CTD PMID:23202128; ISO PMID:23202128

Genes annotated directly: ISO from ClinVar (5):
Tsc2, Map2k7, Map2k4, Rbm15, Phf6

Shown not to apply (1):
- Tp73 (tumor protein p73): no association, ISO PMID:9288759

Further genes annotated to more specific terms (3):
- Akt3 (AKT serine/threonine kinase 3)
- Dis3 (DIS3 exosome endoribonuclease and 3'-5' exoribonuclease)
- Hif1a (hypoxia inducible factor 1 subunit alpha)
